# arrhythmogenic right ventricular dysplasia 8

Organism: Mus musculus
Source: Rat Genome Database disease ontology annotations
Evidence codes: IAGP association of genotype and phenotype; ISO sequence orthology

An arrhythmogenic right ventricular dysplasia that has material basis in heterozygous mutation in the gene encoding desmoplakin (DSP) on chromosome 6p24.

Genes annotated directly (2):
- Tubb3 (tubulin, beta 3 class III): ISO from ClinVar; ISO from ClinVar PMID:25741868
- Dsp (desmoplakin): IAGP from MouseDO; ISO from CTD; ISO from OMIM; 2 more

Identifier: DOID:0110076
Synonyms: arrhythmogenic right ventricular cardiomyopathy 8; arrhythmogenic right ventricular cardiomyopathy, type 8; ARVC8; ARVD8; familial arrhythmogenic right ventricular dysplasia 8
Parent terms: is a arrhythmogenic right ventricular cardiomyopathy; is a autosomal dominant disease
